BMS-199264 hydrochloride
Homo sapiens, Probes & Drugs

Targets (4):
- ATP5F1B (ATP synthase F1 subunit beta): biochemical pActivity 5.85
- ATP5F1C (ATP synthase F1 subunit gamma): biochemical pActivity 5.85
- ATP5F1E (ATP synthase F1 subunit epsilon): biochemical pActivity 5.85
- ATP5F1D (ATP synthase F1 subunit delta): biochemical pActivity 5.85
